# Colon CC07 PDB:201054 CC07 CRC65

Organism: Homo sapiens
Source: Enrichr library ProteomicsDB 2020
Set type: proteins with high abundance in a cell line or tissue by mass spectrometry
Resource: https://www.proteomicsdb.org/

Genes (357):
ITPR3, STEAP1, TMUB2, TMEM128, CMTM4, PKMYT1, BARD1, NR2F2, ANXA3, ATP6AP1, DSG2, NDEL1, KCTD5, PPA1, EVPL, GATC, ATOX1, GPRC5A, TNRC6C, BLTP3B, ARID5B, APBB1, CTNND1, NHSL3, MOSPD1,
SIK2, SHB, OCRL, ARRDC1, NDFIP1, WWC1, HSD11B2, TSC22D1, SPA17, SDC4, RPL36, SSBP1, MANSC1, FCER1G, INPP4B, FAM50A, TXN, PKP3, EVI5, LGALS3BP, CMC2, PIP4K2C, CTSD, UBE2A, JUP,
GIPC1, ARL4C, KIRREL1, ACSS2, EPS8L1, MYOF, FCHSD1, AEBP2, CBFA2T2, ZKSCAN1, MAL2, MAT2B, MSLN, ITFG1, ELF2, IRS1, SLC38A9, HRAS, ING3, SLC30A1, PIK3C2B, PRDX1, ARHGEF5, AFF4, CAB39L,
STK24, PDE4DIP, PPP1CC, PATJ, EMD, GTF2IRD1, KIAA1191, ALDH2, VMA21, PRTFDC1, MED13L, ARL2BP, ATXN1L, HPGD, C1GALT1C1, DLG1, NCAPH2, MCTS1, HSPA9, WIPF2, NCOA4, DNAJC15, ANXA1, ARHGAP39, POMK,
ZNF579, KIAA1586, FAM32A, BNIP1, SLC31A1, SLC20A2, GSTO1, RECQL5, MED11, SYNGR2, ITM2B, ITGB6, SULT2B1, TSPAN8, PFN2, POLI, HSPH1, ZNF629, CNOT4, NPEPL1, FPGT, SPICE1, LARP6, CDC42BPA, CASZ1,
ANO1, TSC22D2, EPC1, LAMA5, CST7, STX3, CD63, CASP2, EPHA1, PHF21A, WFS1, STEAP2, CD151, S100A14, PCDH1, CNNM3, TGFBI, PHF12, TPCN1, TMCO6, LAMP1, PAXIP1, PYGO2, ZBTB2, GDA,
LTBR, CUX1, TFDP1, ATP6AP2, SLC9A1, IFT57, LMTK2, CYB5B, PRKAR1B, STRA6, CLIC3, APBB2, CORO7, SLIRP, PARP4, FMN1, GFM1, TIMP2, RBMS2, EIF4H, CLDN4, MAFF, PLAU, SERINC3, TUBB3,
ALDOA, TPD52L2, GTF2I, GPAT3, ERGIC1, DCAF10, PFDN5, SLC9A6, CAPG, MAPK8IP3, SYPL1, RGL2, EZR, IFITM3, EFNB2, ANXA11, BCAR1, REST, ATP1A1, STARD13, TMEM59, CNIH4, GDPD3, MDK, GATAD1,
VAMP8, SPINT2, LYST, DNAJC5, POP7, ZNF185, ID1, SERINC5, PUS7L, EPB41L1, HGD, GLRX3, ACSL5, LUM, S100A11, TOM1L2, BCOR, KLK6, MCC, GNE, EIF5A2, PKN2, UXS1, IGFBP6, EPDR1,
RPP14, CHMP4B, MBOAT1, CROCC, SDCBP, HECA, CLTB, SACK1D, FAT1, SUPT3H, WASL, BET1, HAGH, TACSTD2, NDFIP2, MZT2B, UBE2N, TTC21B, HINT1, ZC3HAV1L, ATAD5, ALDH1L1, FAM3C, RNF149, BCAR3,
KRT80, ECT2, NCOR2, SQLE, ARHGEF35, SNX14, DCBLD2, XIRP2, MVP, DPY19L1, MARVELD3, TMEM106B, BAIAP2, EHBP1, MED25, ITGB4, NCK1, TRERF1, COL17A1, OGDHL, LRIF1, HYI, SLC2A1, MVD, BCL2L15,
TAF7, NSDHL, NAB1, SAP30L, TBX3, MUC13, DCUN1D3, TYW5, LMAN2, MAP7D2, PABIR2, GMPS, PLEKHA6, HMGB2, RNF220, NUDT15, GPS2, EPCAM, PCSK9, PTRH1, DNAJB1, ATN1, GRPEL1, FAAP100, DSC2,
ITGB8, TMEM161A, MMP14, CSPP1, PMS2P11, AK1, TNRC18, CD9, SACK1G, SMARCC2, CHMP4C, GPATCH2, SEL1L3, NEBL, MRPL42, GPC1, TMSB10, MYO15B, ALDH3B1, SLC35B3, CBX6, SLC35A1, CERS2, TANC1, HPDL,
CAPS, TM4SF1, PSMB4, NOTCH3, ZDHHC20, C5orf15, USP40, SUMO3, MYH14, TSKU, MACC1, PLXNA2, RASSF7, CDCP1, MMAB, PCBD2, MKRN1, FOSL2, C19orf33, EPS8L3, TOM1L1, HPRT1, C1orf116, HMGCR, HKDC1,
CDC25C, TGM3, STMN3, COQ7, SLCO4A1, TSPAN1, TMT1B
